DISEASES Text-mining Gene-Disease Association Evidence Scores
Organism: Homo sapiens
Source: Harmonizome
gene-disease co-occurrence scores from text-mining biomedical abstracts

SOX2, NES, GFAP (central nervous system teratoma)
FGFR2, RAB23, FGFR3 (beare-stevenson cutis gyrata syndrome; OMIM mapping confirmed by DO. [SN]. (Human Disease Ontology, DOID_0050660))
CD68, CDH1, TP53 (sarcomatoid transitional cell carcinoma; A transitional cell carcinoma that has sarcoma-like components arising from the malignant transitional epithelium. (Human Disease Ontology, DOID_4014))
ERBB3 (ovary transitional cell carcinoma)
RAG1 (recombinase activating gene 1 deficiency; A severe combined immunodeficiency that is the result of a mutation on Chromosome 6 RAG1 gene involving genetic rearrangement of both the T- and B-lymphocyte receptor genes. (Human Disease Ontology, DOID_0060011))
CD68, HBA1, F8, HBA2, SMUG1, PLAT (pulmonary artery leiomyosarcoma)
TTC7A, TREH, GGT1, CD19 (multiple intestinal atresia; OMIM mapping confirmed by DO. [SN]. (Human Disease Ontology, DOID_14671))
TG (multicentric papillary thyroid carcinoma)
PTPRJ, IRF6, CD27, CD79A (precursor lymphoblastic lymphoma/leukemia)
IL17A, MMP3, MUC1, TNFRSF1B, CD4 (rheumatoid lung disease)
TMSB4X, CD19, PTHLH, CD38, CD4, CD34 (invasive malignant thymoma)
KRT5, TP53 (sarcomatoid basal cell carcinoma)
CD8B, SRC, PTEN, VEGFA (mucinous stomach adenocarcinoma)
CD86, CD276, CD80, MOG, CD40, MBP (autoimmune disease of central nervous system; An autoimmune disease of the central nervous system. (Human Disease Ontology, DOID_0060004))
CENPV, CD99, GFAP (intracranial primitive neuroectodermal tumor)
PCNA, TP53 (mucoepidermoid esophageal carcinoma)
PRIMA1, ITGA2B (acute inferolateral myocardial infarction)
FSCN1 (hodgkin's lymphoma, lymphocytic-histiocytic predominance)
KRT13, KRT5 (frontal sinus neoplasm)
RET, NCAM1, ENO2 (multiple mucosal neuroma)
ALAS1, ALAS2, TFE3, HBB (pyridoxine-responsive sideroblastic anemia; OMIM mapping confirmed by DO. [LS]. (Human Disease Ontology, DOID_0060066))
SLC10A2, CD86, PGR, ESR1, GUSB (bartholin's gland carcinoma; A vulva carcinoma that has_material_basis_in abnormally proliferating cells derives_from epithelial cells and is located_in Bartholin's gland. (Human Disease Ontology, DOID_3999))
SEMA3A, MMP13 (spondyloepimetaphyseal dysplasia, missouri type; A spondyloepimetaphyseal dysplasia that has_material_basis_in mutations in the MMP13 gene which results_in a pear-shaped vertebrae, abnormal metaphyseal changes, and genu varum deformities. (Human Disease Ontology, DOID_0080030))
TG, CALCA (mucoepidermoid thyroid carcinoma)
GOT1, GOT2 (localized pulmonary fibrosis)
PTEN, AR, PGR (intraductal papillary breast neoplasm)
F8 (spinal cord oligodendroglioma)
CHGA, KLK3 (female urethral cancer)
ALB (anti-basement membrane glomerulonephritis)
ACP3 (male urethral cancer)
